IRAK4 (interleukin 1 receptor associated kinase 4)
Homo sapiens, KEA3, BioGRID 2021 library

Content: binding partners from BioGRID

Interacting proteins (29):
- ARNT (aryl hydrocarbon receptor nuclear translocator)
- EIF4EBP1 (eukaryotic translation initiation factor 4E binding protein 1)
- H1-1 (H1.1 linker histone, cluster member)
- H1-2 (H1.2 linker histone, cluster member)
- H1-3 (H1.3 linker histone, cluster member)
- H1-4 (H1.4 linker histone, cluster member)
- H1-5 (H1.5 linker histone, cluster member)
- H1-6 (H1.6 linker histone, cluster member)
- IKBKG (inhibitor of nuclear factor kappa B kinase regulatory subunit gamma)
- IL1R1 (interleukin 1 receptor type 1)
- IL33R (interleukin 33 receptor)
- IL36RN (interleukin 36 receptor antagonist)
- IRAK1 (interleukin 1 receptor associated kinase 1)
- IRAK2 (interleukin 1 receptor associated kinase 2)
- IRAK3 (interleukin 1 receptor associated kinase 3)
- KIF11 (kinesin family member 11)
- MBP (myelin basic protein)
- MYD88 (MYD88 innate immune signal transduction adaptor)
- PELI1 (pellino E3 ubiquitin protein ligase 1)
- PELI2 (pellino E3 ubiquitin protein ligase family member 2)
- PELI3 (pellino E3 ubiquitin protein ligase family member 3)
- SASH1 (SAM and SH3 domain containing 1)
- TIRAP (TIR domain containing adaptor protein)
- TLR4 (toll like receptor 4)
- TNFRSF13B (TNF receptor superfamily member 13B)
- TRAF6 (TNF receptor associated factor 6)
- TRIM7 (tripartite motif containing 7)
- VSIG8 (V-set and immunoglobulin domain containing 8)
- ZNF597 (zinc finger protein 597)
